# LINC00556

Organism: Homo sapiens
Source: Enrichr library lncHUB lncRNA Co-Expression
Set type: genes whose expression correlates most with the named gene across public RNA-seq samples
Resource: https://amp.pharm.mssm.edu/lnchub/

Genes (100):
- ADGRF4 (adhesion G protein-coupled receptor F4)
- ALOX12B (arachidonate 12-lipoxygenase, 12R type)
- ALOXE3 (arachidonate epidermal lipoxygenase 3)
- ATP1B3 (ATPase Na+/K+ transporting subunit beta 3)
- BICD2 (BICD cargo adaptor 2)
- BPIFC (BPI fold containing family C)
- CENPP (centromere protein P)
- CERS3 (ceramide synthase 3)
- CIMAP2 (ciliary microtubule associated protein 2)
- CLCA2 (chloride channel accessory 2)
- CNFN (cornifelin)
- CRYBG2 (crystallin beta-gamma domain containing 2)
- CSTA (cystatin A)
- CSTB (cystatin B)
- DENND2C (DENN domain containing 2C)
- DLK2 (delta like non-canonical Notch ligand 2)
- DSC3 (desmocollin 3)
- DSG3 (desmoglein 3)
- DSP (desmoplakin)
- DUSP7 (dual specificity phosphatase 7)
- EPHX3 (epoxide hydrolase 3)
- EVPLL (envoplakin like)
- FAM25A (family with sequence similarity 25 member A)
- FANCE (FA complementation group E)
- FGFBP1 (fibroblast growth factor binding protein 1)
- GJB2 (gap junction protein beta 2)
- GJB3 (gap junction protein beta 3)
- GJB5 (gap junction protein beta 5)
- GJB6 (gap junction protein beta 6)
- GLTP (glycolipid transfer protein)
- GRHL3 (grainyhead like transcription factor 3)
- GRK7 (G protein-coupled receptor kinase 7)
- GSDMC (gasdermin C)
- HAS3 (hyaluronan synthase 3)
- IL1RN (interleukin 1 receptor antagonist)
- IL36G (interleukin 36 gamma)
- IL36RN (interleukin 36 receptor antagonist)
- IL38 (interleukin 38)
- IPPK (inositol-pentakisphosphate 2-kinase)
- IVL (involucrin)
- KCNK7 (potassium two pore domain channel subfamily K member 7)
- KLK10 (kallikrein related peptidase 10)
- KLK9 (kallikrein related peptidase 9)
- KRT14 (keratin 14)
- KRT16 (keratin 16)
- KRT17 (keratin 17)
- KRT5 (keratin 5)
- KRT6A (keratin 6A)
- KRT6B (keratin 6B)
- KRT6C (keratin 6C)
- KRT75 (keratin 75)
- KRTDAP (keratinocyte differentiation associated protein)
- LAD1 (ladinin 1)
- LGALS7 (galectin 7)
- LTB4R (leukotriene B4 receptor)
- LTB4R2 (leukotriene B4 receptor 2)
- LY6G6C (lymphocyte antigen 6 family member G6C)
- LYPD3 (LY6/PLAUR domain containing 3)
- MICALL1 (MICAL like 1)
- NECTIN1 (nectin cell adhesion molecule 1)
- NKPD1 (NTPase KAP family P-loop domain containing 1)
- OVOL1 (ovo like transcriptional repressor 1)
- PERP (p53 apoptosis effector related to PMP22)
- PGLYRP3 (peptidoglycan recognition protein 3)
- PI3 (peptidase inhibitor 3)
- PKP1 (plakophilin 1)
- PKP3 (plakophilin 3)
- PLA2G4E (phospholipase A2 group IVE)
- PNPLA1 (patatin like domain 1, omega-hydroxyceramide transacylase)
- PPP4R1 (protein phosphatase 4 regulatory subunit 1)
- PRRG4 (proline rich and Gla domain 4)
- RAET1L (retinoic acid early transcript 1L)
- RDH12 (retinol dehydrogenase 12)
- RNF222 (ring finger protein 222)
- S100A8 (S100 calcium binding protein A8)
- SACK1B (scaffolding CK1 anchoring protein B)
- SACK1C (scaffolding CK1 anchoring protein C)
- SACK1G (scaffolding CK1 anchoring protein G)
- SBSN (suprabasin)
- SDR9C7 (short chain dehydrogenase/reductase family 9C member 7)
- SERPINB5 (serpin family B member 5)
- SFN (stratifin)
- SLC10A6 (solute carrier family 10 member 6)
- SPRR1A (small proline rich protein 1A)
- SPRR1B (small proline rich protein 1B)
- SPRR2A (small proline rich protein 2A)
- SPRR2B (small proline rich protein 2B)
- SPRR2D (small proline rich protein 2D)
- SPRR2E (small proline rich protein 2E)
- SPRR5 (small proline rich protein 5)
- SULT2B1 (sulfotransferase family 2B member 1)
- TGM1 (transglutaminase 1)
- THEM5 (thioesterase superfamily member 5)
- TMEM40 (transmembrane protein 40)
- TMPRSS11F (transmembrane serine protease 11F)
- TRIM29 (tripartite motif containing 29)
- TRIM7 (tripartite motif containing 7)
- TUBA4A (tubulin alpha 4a)
- WFDC5 (WAP four-disulfide core domain 5)
- ZNF750 (zinc finger protein 750)
